Organism: Homo sapiens
Source: Human Phenotype Ontology gene annotations

Genes with this phenotype in their diseases (1):
- SCN5A (sodium voltage-gated channel alpha subunit 5): progressive familial heart block, type 1A (OMIM:113900)

Phenotype: Complete heart block with broad QRS complexes
A type of third degree heart block in which the escape rhythm arises at a relatively low part of the conduction system (below the atrioventricular node), which produces a wide QRS complex.
Identifier: HP:0005170
Parent terms: is a Third degree atrioventricular block
